# protein ubiquitylation Homo sapiens PWY-7511

Organism: Homo sapiens
Source: Enrichr library HumanCyc 2016
Set type: genes taking part in a curated pathway
Resource: http://humancyc.org/

Genes (44):
- CDC34 (cell division cycle 34, ubiquitin conjugating enzyme)
- NEDD4L (NEDD4 like E3 ubiquitin protein ligase)
- RNF216 (ring finger protein 216)
- UBA1 (ubiquitin like modifier activating enzyme 1)
- UBA3 (ubiquitin like modifier activating enzyme 3)
- UBA5 (ubiquitin like modifier activating enzyme 5)
- UBA6 (ubiquitin like modifier activating enzyme 6)
- UBA7 (ubiquitin like modifier activating enzyme 7)
- UBE2A (ubiquitin conjugating enzyme E2 A)
- UBE2B (ubiquitin conjugating enzyme E2 B)
- UBE2C (ubiquitin conjugating enzyme E2 C)
- UBE2D1 (ubiquitin conjugating enzyme E2 D1)
- UBE2D2 (ubiquitin conjugating enzyme E2 D2)
- UBE2D3 (ubiquitin conjugating enzyme E2 D3)
- UBE2D4 (ubiquitin conjugating enzyme E2 D4)
- UBE2E1 (ubiquitin conjugating enzyme E2 E1)
- UBE2E2 (ubiquitin conjugating enzyme E2 E2)
- UBE2E3 (ubiquitin conjugating enzyme E2 E3)
- UBE2G1 (ubiquitin conjugating enzyme E2 G1)
- UBE2G2 (ubiquitin conjugating enzyme E2 G2)
- UBE2H (ubiquitin conjugating enzyme E2 H)
- UBE2I (ubiquitin conjugating enzyme E2 I)
- UBE2J1 (ubiquitin conjugating enzyme E2 J1)
- UBE2J2 (ubiquitin conjugating enzyme E2 J2)
- UBE2K (ubiquitin conjugating enzyme E2 K)
- UBE2L3 (ubiquitin conjugating enzyme E2 L3)
- UBE2L6 (ubiquitin conjugating enzyme E2 L6)
- UBE2M (ubiquitin conjugating enzyme E2 M)
- UBE2N (ubiquitin conjugating enzyme E2 N)
- UBE2NL (ubiquitin conjugating enzyme E2 N like (gene/pseudogene))
- UBE2O (ubiquitin conjugating enzyme E2 O)
- UBE2Q1 (ubiquitin conjugating enzyme E2 Q1)
- UBE2Q2 (ubiquitin conjugating enzyme E2 Q2)
- UBE2QL1 (ubiquitin conjugating enzyme E2 QL1)
- UBE2R2 (ubiquitin conjugating enzyme E2 R2)
- UBE2S (ubiquitin conjugating enzyme E2 S)
- UBE2T (ubiquitin conjugating enzyme E2 T)
- UBE2U (ubiquitin conjugating enzyme E2 U)
- UBE2V1 (ubiquitin conjugating enzyme E2 V1)
- UBE2V2 (ubiquitin conjugating enzyme E2 V2)
- UBE2W (ubiquitin conjugating enzyme E2 W)
- UBE2Z (ubiquitin conjugating enzyme E2 Z)
- UBR1 (ubiquitin protein ligase E3 component n-recognin 1)
- UEVLD (UEV and lactate/malate dehyrogenase domains)
